Disease: Idiopathic Hypereosinophilic Syndrome
Species: Homo sapiens
Database: DisGeNET, all sources
UMLS: C0206141
Class: Disease or Syndrome

Score 0.3 or more (2):
PDGFRA, FIP1L1

Score 0.1 to 0.3 (1):
IL5

Score below 0.1, mostly text-mined (40):
- CEL (carboxyl ester lipase)
- PDGFRB (platelet derived growth factor receptor beta)
- CD52 (CD52 molecule)
- ABL1 (ABL proto-oncogene 1, non-receptor tyrosine kinase)
- FGFR1 (fibroblast growth factor receptor 1)
- NOS1 (nitric oxide synthase 1)
- NOS2 (nitric oxide synthase 2)
- RRAGA (Ras related GTP binding A)
- ETV6 (ETS variant transcription factor 6)
- IFNA1 (interferon alpha 1)
- IFNA2 (interferon alpha 2)
- IFNA13 (interferon alpha 13)
- IL2RA (interleukin 2 receptor subunit alpha)
- ISG20 (interferon stimulated exonuclease gene 20)
- JAK2 (Janus kinase 2)
- KIT (KIT proto-oncogene, receptor tyrosine kinase)
- CSF2 (colony stimulating factor 2)
- F3 (coagulation factor III, tissue factor)
- FLT3 (fms related receptor tyrosine kinase 3)
- GNRH1 (gonadotropin releasing hormone 1)
- NR3C1 (nuclear receptor subfamily 3 group C member 1)
- IL2 (interleukin 2)
- IL3 (interleukin 3)
- IL5RA (interleukin 5 receptor subunit alpha)
- IL9 (interleukin 9)
- IL13 (interleukin 13)
- IL17A (interleukin 17A)
- MPL (MPL proto-oncogene, thrombopoietin receptor)
- NFATC2 (nuclear factor of activated T cells 2)
- NOTCH1 (notch receptor 1)
- RNASE2 (ribonuclease A family member 2)
- RRBP1 (ribosome binding protein 1)
- CCL3 (C-C motif chemokine ligand 3)
- SLC2A1 (solute carrier family 2 member 1)
- STAT5B (signal transducer and activator of transcription 5B)
- TRBV20OR9-2 (T cell receptor beta variable 20/OR9-2 (non-functional))
- TGFA (transforming growth factor alpha)
- WT1 (WT1 transcription factor)
- NOCT (nocturnin)
- OCLN (occludin)
